GO term: melanocyte-stimulating hormone receptor activity
Species: Xenopus laevis
Database: Gene Ontology annotations
Description: Combining with melanocyte-stimulating hormone to initiate a change in cell activity.
Identifier: GO:0004980
Synonyms: melanocyte stimulating hormone receptor activity; melanophore-stimulating hormone receptor activity
Parent terms: is a melanocortin receptor activity
Aspect: molecular function
Evidence codes: IEA electronic annotation

Genes annotated directly (1):
- mc1r.S (melanocortin 1 receptor S homeolog): enables, IEA
